Structure: ABarapaaaa
Species: Caenorhabditis elegans
Database: Alliance of Genome Resources curated wild-type expression
Description: embryonic cell
Identifier: WBbt:0006071
Parent terms: is a embryonic cell

Genes expressed here (3):
- elt-6 (Transcription factor elt-6): (Nematoda Life Stage, in situ reporter) PMID:11532911
- egl-18 (Putative transcription factor egl-18): (Nematoda Life Stage, in situ reporter) PMID:11532911
- pha-4 (Defective pharyngeal development protein 4): (Nematoda Life Stage, in situ reporter) PMID:18587405
